GO term: small ribosomal subunit
Species: Arabidopsis thaliana
Database: Gene Ontology annotations
Description: The smaller of the two subunits of a ribosome.
Identifier: GO:0015935
Synonyms: ribosomal small subunit
Parent terms: is a ribosomal subunit
Child terms with annotated genes: organellar small ribosomal subunit (12); cytosolic small ribosomal subunit (100)
Aspect: cellular component
Evidence codes: IBA biological aspect of ancestor; IDA direct assay; IEA electronic annotation

Genes annotated directly (3):
- AT3G56340 (Ribosomal protein S26e family protein): part of, IDA PMID:30186745
- P40 (40s ribosomal protein SA): part of, IDA PMID:8051176; IEA
- rps4 (ribosomal protein S4): part of, IEA; IBA

Genes annotated directly: part of, IEA (35):
- AT1G58684 (Ribosomal protein S5 family protein)
- AT1G58983 (Ribosomal protein S5 family protein)
- AT1G59359 (Ribosomal protein S5 family protein)
- AT2G07675 (Ribosomal protein S12/S23 family protein)
- AT2G07696 (Ribosomal protein S7p/S5e family protein)
- AT2G31610 (Ribosomal protein S3 family protein)
- AT2G41840 (Ribosomal protein S5 family protein)
- AT3G09680 (Ribosomal protein S12/S23 family protein)
- AT3G45030 (Ribosomal protein S10p/S20e family protein)
- AT3G47370 (Ribosomal protein S10p/S20e family protein)
- AT3G53870 (Ribosomal protein S3 family protein)
- AT3G57490 (Ribosomal protein S5 family protein)
- AT5G02960 (Ribosomal protein S12/S23 family protein)
- AT5G09490 (Ribosomal protein S19 family protein)
- AT5G09500 (Ribosomal protein S19 family protein)
- AT5G09510 (Ribosomal protein S19 family protein)
- AT5G15200 (Ribosomal protein S4)
- AT5G35530 (Ribosomal protein S3 family protein)
- AT5G39850 (Ribosomal protein S4)
- AT5G43640 (Ribosomal protein S19 family protein)
- AT5G62300 (Ribosomal protein S10p/S20e family protein)
- AT5G63070 (Ribosomal protein S19 family protein)
- EMB3113 (Ribosomal protein S5 family protein)
- rps12 (ribosomal protein S12)
- rps12-A
- RPS15 (cytosolic ribosomal protein S15)
- RPS19 (ribosomal protein S19)
- rps19
- RPS2
- rps2 (ribosomal protein S2)
- RPS5A (ribosomal protein 5A)
- RPS5B (ribosomal protein 5B)
- rps7 (ribosomal protein S7)
- RPSAb (40s ribosomal protein SA B)
- XW6 (Ribosomal protein S5 family protein)

Genes annotated directly: part of, IBA (17):
AT1G34030, AT1G77750, AT2G07734, AT3G13120, AT5G56940, EMB3137, PFL, PRPS20, RFC3, RPS10, rps14, rps15, rps16, RPS18C, RPS4, SSR16, TOP6B

Further genes annotated to more specific terms (74):
- AT1G15930 (Ribosomal protein L7Ae/L30e/S12e/Gadd45 family protein)
- AT1G23410 (Ribosomal protein S27a / Ubiquitin family protein)
- AT1G33850 (Ribosomal protein S19 family protein)
- AT1G48830 (Ribosomal protein S7e family protein)
- AT2G04390 (Ribosomal S17 family protein)
- AT2G05220 (Ribosomal S17 family protein)
- AT2G09990 (Ribosomal protein S5 domain 2-like superfamily protein)
- AT2G16360 (40S ribosomal protein S25)
- AT2G17360 (Ribosomal protein S4 (RPS4A) family protein)
- AT2G19750 (Ribosomal protein S30 family protein)
- AT2G21580 (Ribosomal protein S25 family protein)
- AT2G32060 (Ribosomal protein L7Ae/L30e/S12e/Gadd45 family protein)
- AT2G36160 (Ribosomal protein S11 family protein)
- AT2G39590 (40S ribosomal protein S15a)
- AT2G40510 (Ribosomal protein S26e family protein)
- AT2G40590 (Ribosomal protein S26e family protein)
- AT2G45710 (Zinc-binding ribosomal protein family protein)
- AT3G02080 (Ribosomal protein S19e family protein)
- AT3G02560 (Ribosomal protein S7e family protein)
- AT3G04230 (Ribosomal protein S5 domain 2-like superfamily protein)
- AT3G04840 (Ribosomal protein S3Ae)
- AT3G04920 (Ribosomal protein S24e family protein)
- AT3G10090 (Nucleic acid-binding, OB-fold-like protein)
- AT3G10610 (Ribosomal S17 family protein)
- AT3G11510 (Ribosomal protein S11 family protein)
- AT3G43980 (Ribosomal protein S14p/S29e family protein)
- AT3G44010 (Ribosomal protein S14p/S29e family protein)
- AT3G49080 (Ribosomal protein S5 domain 2-like superfamily protein)
- AT3G53890 (Ribosomal protein S21e)
- AT3G60770 (Ribosomal protein S13/S15)
- AT3G61111 (Zinc-binding ribosomal protein family protein)
- AT4G21460 (Ribosomal protein S24/S35)
- AT4G25740 (RNA binding Plectin/S10 domain-containing protein)
- AT4G29390 (Ribosomal protein S30 family protein)
- AT4G30800 (Nucleic acid-binding, OB-fold-like protein)
- AT4G33865 (Ribosomal protein S14p/S29e family protein)
- AT4G34555 (Ribosomal protein S25 family protein)
- AT4G34670 (Ribosomal protein S3Ae)
- AT4G39200 (Ribosomal protein S25 family protein)
- AT5G03850 (Nucleic acid-binding, OB-fold-like protein)
- AT5G04800 (Ribosomal S17 family protein)
- AT5G07090 (Ribosomal protein S4 (RPS4A) family protein)
- AT5G15520 (Ribosomal protein S19e family protein)
- AT5G15750 (Alpha-L RNA-binding motif/Ribosomal protein S4 family protein)
- AT5G16130 (Ribosomal protein S7e family protein)
- AT5G18380 (Ribosomal protein S5 domain 2-like superfamily protein)
- AT5G20290 (Ribosomal protein S8e family protein)
- AT5G27700 (Ribosomal protein S21e)
- AT5G28060 (Ribosomal protein S24e family protein)
- AT5G47930 (Zinc-binding ribosomal protein family protein)
- AT5G52650 (RNA binding Plectin/S10 domain-containing protein)
- AT5G56670 (Ribosomal protein S30 family protein)
- AT5G58420 (Ribosomal protein S4 (RPS4A) family protein)
- AT5G59240 (Ribosomal protein S8e family protein)
- AT5G59850 (Ribosomal protein S8 family protein)
- AT5G61170 (Ribosomal protein S19e family protein)
- EMB1080 (Nucleic acid-binding, OB-fold-like protein)
- EMB3010 (Ribosomal protein S6e)
- RPS10B (RNA binding Plectin/S10 domain-containing protein)
- RPS11-BETA (ribosomal protein S11-beta)
- RPS13A (ribosomal protein S13A)
- RPS15A (ribosomal protein S15A)
- rps15ab (ribosomal protein S15A B)
- RPS15AD (ribosomal protein S15A D)
- rps15ae (ribosomal protein S15A E)
- RPS17 (ribosomal protein S17)
- rps18 (ribosomal protein S18)
- RPS28 (ribosomal protein S28)
- rps3 (ribosomal protein S3)
- RPS6
- RPS9 (ribosomal protein S9)
- RS27A (ribosomal protein S27)
- UBQ5 (ubiquitin 5)
- UBQ6 (ubiquitin 6)
